Coffin-Lowry Syndrome
Homo sapiens, Harmonizome dataset DisGeNET Gene-Disease Associations

OMIM mapping confirmed by DO. [SN]. (Human Disease Ontology, DOID_3783)

Link: https://www.disgenet.org/browser/0/1/0/C0265252
Set type: disease
Association: gene-disease associations curated from genetic association studies
Measurement: genetic association by data aggregation from genome-wide association and other genetic association studies

Genes (23):
- AFF2 (ALF transcription elongation factor 2)
- ARX (aristaless related homeobox)
- COL2A1 (collagen type II alpha 1 chain)
- CREB1 (cAMP responsive element binding protein 1)
- CRLS1 (cardiolipin synthase 1)
- DLG3 (discs large MAGUK scaffold protein 3)
- DMD (dystrophin)
- EDNRB (endothelin receptor type B)
- HSD17B6 (hydroxysteroid 17-beta dehydrogenase 6)
- HSF1 (heat shock transcription factor 1)
- IL1RAPL1 (interleukin 1 receptor accessory protein like 1)
- KRT20 (keratin 20)
- LIAT1 (ligand of ATE1)
- LRP4 (LDL receptor related protein 4)
- MAPKAP1 (MAPK associated protein 1)
- MBTPS2 (membrane bound transcription factor peptidase, site 2)
- MUC5AC (mucin 5AC, oligomeric mucus/gel-forming)
- MUC6 (mucin 6, oligomeric mucus/gel-forming (gene/pseudogene))
- PDHA1 (pyruvate dehydrogenase E1 subunit alpha 1)
- PQBP1 (polyglutamine binding protein 1)
- RPS6 (ribosomal protein S6)
- RPS6KA3 (ribosomal protein S6 kinase A3)
- WRN (WRN RecQ like helicase)
